# osteosarcoma

Organism: Mus musculus
Source: Rat Genome Database disease ontology annotations
Evidence codes: EXP inferred from experiment; IAGP association of genotype and phenotype; ISO sequence orthology

A bone sarcoma that is located in bone that has material basis in cells of mesenchymal origin. It usually involves bones and less frequently extraosseous sites. It often involves the long bones (particularly distal femur, proximal tibia, and proximal humerus).

Genes annotated directly (75):
- Akap12 (A kinase anchor protein 12): ISO PMID:19825367
- Apc (APC, WNT signaling pathway regulator): ISO from ClinVar PMID:14574009
- Bcor (BCL6 interacting corepressor): ISO from CTD PMID:22387997
- Bmi1 (Bmi1 proto-oncogene, polycomb ring finger): ISO from CTD PMID:21311599
- Brca2 (breast cancer 2, early onset): ISO PMID:16964288
- Brd4 (bromodomain containing 4): ISO from CTD PMID:24646477
- Card11 (caspase recruitment domain family, member 11): ISO from ClinVar PMID:18323416
- Cbl (Cbl proto-oncogene): ISO PMID:22623369
- Ccnb3 (cyclin B3): ISO from CTD PMID:22387997
- Cdc5l (cell division cycle 5-like): ISO PMID:18567798
- Chek2 (checkpoint kinase 2): ISO from OMIM; ISO from ClinVar PMID:10617473; ISO from CTD PMID:11746983
- Cited2 (Cbp/p300-interacting transactivator, with Glu/Asp-rich carboxy-terminal domain, 2): ISO PMID:19825367
- Cplane1 (ciliogenesis and planar polarity effector 1): ISO from ClinVar PMID:22425360
- Cxcr4 (C-X-C motif chemokine receptor 4): ameliorates, ISO PMID:31571016
- Ddr1 (discoidin domain receptor family, member 1): ISO PMID:29039472 | severity, ISO PMID:29039472
- Dhfr (dihydrofolate reductase): ISO from CTD PMID:19159907
- E2f1 (E2F transcription factor 1): ISO PMID:29039472 | severity, ISO PMID:29039472
- Efemp2 (epidermal growth factor-containing fibulin-like extracellular matrix protein 2): exacerbates, ISO PMID:28339091
- Egfr (epidermal growth factor receptor): ISO from CTD PMID:22235915
- Egr1 (early growth response 1): ISO PMID:21283769
- Eif2s1 (eukaryotic translation initiation factor 2, subunit 1 alpha): ISO from CTD PMID:14767549
- Ercc1 (excision repair cross-complementing rodent repair deficiency, complementation group 1): severity, ISO PMID:23098477
- Esrra (estrogen related receptor, alpha): ISO from CTD PMID:24967384
- Ezh2 (enhancer of zeste 2 polycomb repressive complex 2 subunit): ISO from CTD PMID:14767549; ISO PMID:26265454
- Folr1 (folate receptor alpha): ISO from CTD PMID:17473184
- Grm4 (glutamate receptor, metabotropic 4): ISO from CTD PMID:23727862
- Gstm3 (glutathione S-transferase, mu 3): ISO PMID:20577141
- Gstm5 (glutathione S-transferase, mu 5): ISO PMID:20577141
- Gstp1 (glutathione S-transferase, pi 1): ISO from CTD PMID:17152492
- Hdac6 (histone deacetylase 6): ISO from CTD PMID:34524571
- Hsd17b10 (hydroxysteroid (17-beta) dehydrogenase 10): treatment, ISO PMID:19449377
- Il3 (interleukin 3): ISO PMID:11268282
- Jun (Jun proto-oncogene, AP-1 transcription factor subunit): ISO from CTD PMID:18645001
- Kcnh1 (potassium voltage-gated channel, subfamily H (eag-related), member 1): ISO from CTD PMID:22248279
- Kras (Kras proto-oncogene, GTPase): ISO from CTD PMID:40779492
- Lox (lysyl oxidase): ISO from CTD PMID:23886186
- Lzic (leucine zipper and CTNNBIP1 domain containing): ISO PMID:19444910
- Met (met proto-oncogene, receptor tyrosine kinase): ISO from CTD PMID:22235915
- Mir106b (microRNA 106b): ISO from CTD PMID:22510560
- Mir130b (microRNA 130b): ISO from CTD PMID:22510560
- Mir302b (microRNA 302b): ISO from CTD PMID:23845851
- Mir328 (microRNA 328): ISO from CTD PMID:25605016
- Mir494 (microRNA 494): ameliorates, ISO PMID:35117781 | severity, ISO PMID:35117781
- Mir93 (microRNA 93): ISO from CTD PMID:22510560
- Mmp2 (matrix metallopeptidase 2): ISO from CTD PMID:25605016
- Msh2 (mutS homolog 2): disease progression, ISO PMID:25503122
- Msh6 (mutS homolog 6): ISO from ClinVar PMID:21056691 | disease progression, ISO PMID:25503122
- Mst1r (macrophage stimulating 1 receptor (c-met-related tyrosine kinase)): ISO from CTD PMID:22235915
- Mthfr (methylenetetrahydrofolate reductase): treatment, ISO PMID:19159907
- Myc (Myc proto-oncogene, bHLH transcription factor): ISO from CTD PMID:24646477
- Nr1i2 (nuclear receptor subfamily 1, group I, member 2): ISO from CTD PMID:17279585
- Nras (Nras proto-oncogene, GTPase): ISO from ClinVar PMID:17332249
- Phlda2 (pleckstrin homology like domain, family A, member 2): ISO from CTD PMID:22021909
- Pramex1 (PRAME like, X-linked 1): severity, ISO PMID:22390931
- Prdx2 (peroxiredoxin 2): ISO from CTD PMID:23911960
- Ptbp1 (polypyrimidine tract binding protein 1): ISO from CTD PMID:34508303
- Pten (phosphatase and tensin homolog): ISO from ClinVar PMID:25512523
- Pth (parathyroid hormone): ISO PMID:22688001
- Ptprb (protein tyrosine phosphatase receptor type B): disease progression, ISO PMID:31829261
- Rb1 (RB transcriptional corepressor 1): ISO from OMIM; ISO from ClinVar PMID:10486322; ISO from CTD PMID:27137931
- Rfc1 (replication factor C (activator 1) 1): ISO from CTD PMID:19159907
- Rgs1 (regulator of G-protein signaling 1): ISO from CTD PMID:14767549
- Runx2 (runt related transcription factor 2): ISO from CTD PMID:24646477
- Serpinf1 (serine (or cysteine) peptidase inhibitor, clade F, member 1): treatment, ISO PMID:17458711; ISO PMID:17479108
- Sirt1 (sirtuin 1): ISO from CTD PMID:27793039
- Smarcal1 (SNF2 related chromatin remodeling ATPase like 1): ISO from ClinVar
- Sox2 (SRY (sex determining region Y)-box 2): ISO from CTD PMID:34508303
- Taf15 (TATA-box binding protein associated factor 15): ISO from CTD PMID:14767549
- Topors (topoisomerase I binding, arginine/serine-rich): ISO from CTD PMID:14767549
- Trp53 (transformation related protein 53): EXP from CTD PMID:27137931; IAGP from MouseDO; ISO from OMIM; 2 more
- Tsc2 (TSC complex subunit 2): ISO from ClinVar PMID:25741868
- Vegfa (vascular endothelial growth factor A): ISO from CTD PMID:20158913
- Wt1 (WT1 transcription factor): ISO from CTD PMID:28107196
- Zmiz1 (zinc finger, MIZ-type containing 1): ISO from CTD PMID:34508303
- Zw10 (zw10 kinetochore protein): ISO from CTD PMID:14767549

Further genes annotated to more specific terms (1):
- Ccng1 (cyclin G1)

Identifier: DOID:3347
Synonyms: OSRC; OSTEOBLASTIC OSTEOSARCOMA; osteogenic sarcoma; osteogenic sarcomas; osteoid sarcoma; osteosarcomas
Parent terms: is a bone sarcoma; is a Bone Tissue Neoplasms
Child terms with annotated genes: localized osteosarcoma (1); bone osteosarcoma (4)
